Organism: Bradyrhizobium diazoefficiens USDA 110
Source: iModulonDB, dataset modulome
Method: independent component analysis of an RNA expression compendium
Expression variance explained: 0.07%

Member genes:
- bll2704
- bll3228
- bll7641
- bll2297
- bsr2151
- blr4002
- bsr8061
- bsr2635
- bsl4812
- blr2150
- bll3190
- bsr1232
- blr5727
- blr3553
- bll6484
- blr6578
- bll2637
- bsl1967
- blr4844
- bsr6295
- blr1970
- blr6288
- bll6859
- bll7505
- blr3694
- blr1658
- bsr5223
- bll6387
- bll6452
- blr8041
- bll5651
- bll8259
- bsl8286
- bsr1982
- blr4250
- bsr1885
- bsr3674
- bsr8005
- bll1576
- bll6381
- bll3892

iModulon: Unchar-6 iModulon
Regulator: Unchar
Function: Unknown
Category: Uncharacterized
